Organism: Rattus norvegicus
Source: Alliance of Genome Resources disease annotations
Evidence codes: IEA electronic annotation

Associated genes (1):
- Nr3c2 (nuclear receptor subfamily 3, group C, member 2): implicated via orthology, IEA based on NR3C2 (Hsa), Nr3c2 (Mmu)

Disease: autosomal dominant pseudohypoaldosteronism type 1
A pseudohypoaldosteronism characterized by Salt wasting resulting from renal unresponsiveness to mineralocorticoids that has material basis in heterozygous mutation in the NR3C2 gene on chromosome 4q31.
Identifier: DOID:0060855
Synonyms: autosomal dominant PHA 1; PHA1A; pseudohypoaldosteronism, type I, autosomal dominant; pseudohypoaldosteronism, type I, dominant
Parent terms: is a autosomal dominant disease; is a pseudohypoaldosteronism
